Organism: Homo sapiens
Source: DGIdb

Targets (6):
- ADRA2A (adrenoceptor alpha 2A): inhibitor; ChEMBL
- ADRA2B (adrenoceptor alpha 2B): inhibitor; ChEMBL
- ADRA2C (adrenoceptor alpha 2C): inhibitor; ChEMBL
- HRH1 (histamine receptor H1): inhibitor; ChEMBL
- HTR2A (5-hydroxytryptamine receptor 2A): inhibitor; ChEMBL
- HTR2C (5-hydroxytryptamine receptor 2C): inhibitor; ChEMBL

Compound: ESMIRTAZAPINE MALEATE
